Organism: Gallus gallus
Source: Gene Ontology annotations
Aspect: biological process
Evidence codes: IBA biological aspect of ancestor; ISS sequence or structural similarity

Genes annotated directly (3):
- LOC423176 (astacin like metalloendopeptidase 1): involved in, ISS PMID:22472438
- ZP1 (zona pellucida glycoprotein 1): involved in, IBA
- ZP2 (zona pellucida glycoprotein 2): involved in, IBA

Further genes annotated to more specific terms (1):
MYH9

GO term: prevention of polyspermy
The negative regulation of fertilization process that takes place as part of egg activation, ensuring that only a single sperm fertilizes the egg.
Identifier: GO:0060468
Synonyms: negative regulation of fertilization involved in egg activation; polyspermy block
Parent terms: is a negative regulation of fertilization; part of egg activation
Child terms with annotated genes: cortical granule exocytosis (1)
